Organism: Caenorhabditis elegans
Source: Alliance of Genome Resources disease annotations
Evidence codes: IEA electronic annotation

Associated genes (2):
- acl-3 (Tafazzin family protein): implicated via orthology, IEA based on TAFAZZIN (Hsa), TAZ1 (Sce), Tafazzin (Mmu), Taz (Dme), tafaz
- fkb-2 (peptidylprolyl isomerase): implicated via orthology, IEA based on Fkbp1a (Mmu)

Disease: Barth syndrome
A 3-methylglutaconic aciduria that is characterized by dilated cardiomyopathy with endocardial fibroelastosis, a predominantly proximal skeletal myopathy, growth retardation, neutropenia, and organic aciduria, particularly excess of 3-methylglutaconic acid and that has material basis in mutation in the tafazzin gene on chromosome Xq28.
Identifier: DOID:0050476
Synonyms: 3 methylglutaconicaciduria type 2; 3-methylglutaconic aciduria type 2; 3-Methylglutaconicaciduria Type II; 3-methylglutaconic aciduria type II; BTHS; cardioskeletal myopathy-neutropenia syndrome
Parent terms: is a 3-methylglutaconic aciduria; is a X-linked recessive disease; is a congenital heart disease; is a syndrome; is a lipid metabolism disorder; is a Multiple Abnormalities
